Organism: Homo sapiens
Source: Enrichr library Tabula Sapiens
Set type: marker genes of a cell type
Resource: https://tabula-sapiens-portal.ds.czbiohub.org/

Genes (100):
- RPS3A (ribosomal protein S3A)
- MT-ND4 (mitochondrially encoded NADH dehydrogenase 4)
- RPL8 (ribosomal protein L8)
- MT-ND3 (mitochondrially encoded NADH dehydrogenase 3)
- LYZ (lysozyme)
- MT-CO1 (mitochondrially encoded cytochrome c oxidase I)
- RPL14 (ribosomal protein L14)
- FTH1 (ferritin heavy chain 1)
- TMSB4X (thymosin beta 4 X-linked)
- RPS18 (ribosomal protein S18)
- TPT1 (tumor protein, translationally-controlled 1)
- CST3 (cystatin C)
- RPL37A (ribosomal protein L37a)
- MUC6 (mucin 6, oligomeric mucus/gel-forming (gene/pseudogene))
- RPS20 (ribosomal protein S20)
- RPL7A (ribosomal protein L7a)
- RPL41 (ribosomal protein L41)
- RPS7 (ribosomal protein S7)
- MT-CYB (mitochondrially encoded cytochrome b)
- GOLM1 (golgi membrane protein 1)
- FOS (Fos proto-oncogene, AP-1 transcription factor subunit)
- RPL37 (ribosomal protein L37)
- RACK1 (receptor for activated C kinase 1)
- RPS19 (ribosomal protein S19)
- RPS16 (ribosomal protein S16)
- CXCL3 (C-X-C motif chemokine ligand 3)
- CYSTM1 (cysteine rich transmembrane module containing 1)
- IER2 (immediate early response 2)
- RPS15 (ribosomal protein S15)
- HSP90AA1 (heat shock protein 90 alpha family class A member 1)
- RPL19 (ribosomal protein L19)
- RPS6 (ribosomal protein S6)
- JUND (JunD proto-oncogene, AP-1 transcription factor subunit)
- RPL6 (ribosomal protein L6)
- RPS24 (ribosomal protein S24)
- RPL34 (ribosomal protein L34)
- RPL13A (ribosomal protein L13a)
- RPL12 (ribosomal protein L12)
- PIGR (polymeric immunoglobulin receptor)
- RPS27A (ribosomal protein S27a)
- RPS13 (ribosomal protein S13)
- RPS15A (ribosomal protein S15a)
- TFF2 (trefoil factor 2)
- MT-CO3 (mitochondrially encoded cytochrome c oxidase III)
- RPL18A (ribosomal protein L18a)
- RPS9 (ribosomal protein S9)
- MT-CO2 (mitochondrially encoded cytochrome c oxidase II)
- RPL5 (ribosomal protein L5)
- RPL18 (ribosomal protein L18)
- MT-ND5 (mitochondrially encoded NADH dehydrogenase 5)
- CD24 (CD24 molecule)
- EGR1 (early growth response 1)
- ATF3 (activating transcription factor 3)
- SSR4 (signal sequence receptor subunit 4)
- LIPF (lipase F, gastric type)
- RPL39 (ribosomal protein L39)
- EEF1A1 (eukaryotic translation elongation factor 1 alpha 1)
- FOSB (FosB proto-oncogene, AP-1 transcription factor subunit)
- B2M (beta-2-microglobulin)
- RPS14 (ribosomal protein S14)
- MT-ATP6 (mitochondrially encoded ATP synthase 6)
- RPS11 (ribosomal protein S11)
- KLF6 (KLF transcription factor 6)
- C6orf58 (chromosome 6 open reading frame 58)
- MT-ND2 (mitochondrially encoded NADH dehydrogenase 2)
- RPS3 (ribosomal protein S3)
- FTL (ferritin light chain)
- AGR2 (anterior gradient 2, protein disulphide isomerase family member)
- RPL36 (ribosomal protein L36)
- RPL9 (ribosomal protein L9)
- RPL32 (ribosomal protein L32)
- RPL28 (ribosomal protein L28)
- RPS23 (ribosomal protein S23)
- RHOB (ras homolog family member B)
- PGC (progastricsin)
- RPS28 (ribosomal protein S28)
- ACTG1 (actin gamma 1)
- RPS4X (ribosomal protein S4 X-linked)
- RPL29 (ribosomal protein L29)
- RPL10A (ribosomal protein L10a)
- RPL3 (ribosomal protein L3)
- RPL15 (ribosomal protein L15)
- RPL35A (ribosomal protein L35a)
- EIF1 (eukaryotic translation initiation factor 1)
- HSPA1A (heat shock protein family A (Hsp70) member 1A)
- RPLP1 (ribosomal protein lateral stalk subunit P1)
- RPS8 (ribosomal protein S8)
- RPS29 (ribosomal protein S29)
- GP2 (glycoprotein 2)
- NUCB2 (nucleobindin 2)
- RPS27 (ribosomal protein S27)
- JUN (Jun proto-oncogene, AP-1 transcription factor subunit)
- RPL30 (ribosomal protein L30)
- RPL21 (ribosomal protein L21)
- RPLP2 (ribosomal protein lateral stalk subunit P2)
- TFF3 (trefoil factor 3)
- S100A6 (S100 calcium binding protein A6)
- RPL11 (ribosomal protein L11)
- MT-ND1 (mitochondrially encoded NADH dehydrogenase 1)
- RPL27A (ribosomal protein L27a)

Gene set: Small Intestine-duodenum Glandular Cell
